Organism: Homo sapiens
Source: Enrichr library Rummagene transcription factors
Set type: gene sets mined from supplementary tables of open-access papers
Resource: https://rummagene.com/

Genes (69):
- GNAO1 (G protein subunit alpha o1)
- SLC18A2 (solute carrier family 18 member A2)
- GABBR2 (gamma-aminobutyric acid type B receptor subunit 2)
- SSTR2 (somatostatin receptor 2)
- KCNK16 (potassium two pore domain channel subfamily K member 16)
- TNR (tenascin R)
- CDH22 (cadherin 22)
- GPR142 (G protein-coupled receptor 142)
- PCSK1 (proprotein convertase subtilisin/kexin type 1)
- LMX1B (LIM homeobox transcription factor 1 beta)
- BAIAP3 (BAI1 associated protein 3)
- KCND3 (potassium voltage-gated channel subfamily D member 3)
- OPRK1 (opioid receptor kappa 1)
- CORO2B (coronin 2B)
- PAX4 (paired box 4)
- CPE (carboxypeptidase E)
- CHGA (chromogranin A)
- BTBD17 (BTB domain containing 17)
- NEUROG3 (neurogenin 3)
- H2BC11 (H2B clustered histone 11)
- CELF3 (CUGBP Elav-like family member 3)
- KCNJ11 (potassium inwardly rectifying channel subfamily J member 11)
- C1QL1 (complement C1q like 1)
- PLXNA2 (plexin A2)
- MGAT4A (alpha-1,3-mannosyl-glycoprotein 4-beta-N-acetylglucosaminyltransferase A)
- ABCC8 (ATP binding cassette subfamily C member 8)
- CELF4 (CUGBP Elav-like family member 4)
- RGS9 (regulator of G protein signaling 9)
- HEPACAM2 (HEPACAM family member 2)
- OPCML (opioid binding protein/cell adhesion molecule like)
- THSD4 (thrombospondin type 1 domain containing 4)
- DDC (dopa decarboxylase)
- GCK (glucokinase)
- SSTR1 (somatostatin receptor 1)
- SEC11C (SEC11 homolog C, signal peptidase complex subunit)
- RGS16 (regulator of G protein signaling 16)
- KIF19 (kinesin family member 19)
- STXBP1 (syntaxin binding protein 1)
- FTCD (formimidoyltransferase cyclodeaminase)
- AMER3 (APC membrane recruitment protein 3)
- MLXIPL (MLX interacting protein like)
- NPTX2 (neuronal pentraxin 2)
- NOL4 (nucleolar protein 4)
- INSM1 (INSM transcriptional repressor 1)
- SUSD2 (sushi domain containing 2)
- PRPH2 (peripherin 2)
- SGCD (sarcoglycan delta)
- SCG2 (secretogranin II)
- SEZ6L (seizure related 6 homolog like)
- PSCA (prostate stem cell antigen)
- KCNA3 (potassium voltage-gated channel subfamily A member 3)
- PDE2A (phosphodiesterase 2A)
- NKX2-2 (NK2 homeobox 2)
- KCNB2 (potassium voltage-gated channel subfamily B member 2)
- CRYBA2 (crystallin beta A2)
- SPTBN4 (spectrin beta, non-erythrocytic 4)
- SYNPR (synaptoporin)
- CD99L2 (CD99 molecule like 2)
- CDH18 (cadherin 18)
- UBE2QL1 (ubiquitin conjugating enzyme E2 QL1)
- NEUROD1 (neuronal differentiation 1)
- CIBAR2 (CBY1 interacting BAR domain containing 2)
- SLC30A8 (solute carrier family 30 member 8)
- ST18 (ST18 C2H2C-type zinc finger transcription factor)
- GAD2 (glutamate decarboxylase 2)
- CHRNA4 (cholinergic receptor nicotinic alpha 4 subunit)
- LDLRAP1 (low density lipoprotein receptor adaptor protein 1)
- CERKL (CERK like autophagy regulator)
- TACR1 (tachykinin receptor 1)

Gene set: PMC8387919-mmc2.xlsx-ST8 NEUROG3 And Islets expr-Supplemental Table 8 NEUROG3 Bound Genes And Expression In Islet Lineage NEUROG3
Study: PMC8387919
